Relations of Homo sapiens AGL in curated interaction databases, through Pathway Commons

AGL interacts with ADSS2 (BioGRID) [PMID 26344197]; AHSA1 (BioGRID) [PMID 26693507]; APEX1 (BioGRID) [PMID 28986522]; APPL1 (IntAct/BioGRID) [PMID 23414517]; ARIH2 (BioGRID) [PMID 31253590]; ASB15 (BioGRID) [PMID 24337577]; ASB3 (BioGRID) [PMID 24337577]; ASPSCR1 (BioGRID) [PMID 26344197]; AURKB (IntAct/BioGRID) [PMID 32707033]; BAP1 (BioGRID) [PMID 35446349]; BCAT1 (BioGRID) [PMID 22863883]; BRCA1 (BioGRID) [PMID 26831064]; CAT (BioGRID) [PMID 26344197]; CBX1 (IntAct) [PMID 21888893]; CCNF (BioGRID) [PMID 36114006]; CDK5 (IntAct/BioGRID) [PMID 32707033]; CDK9 (BioGRID) [PMID 35831314]; CFTR (IntAct) [PMID 36012204]; CLEC16A (BioGRID) [PMID 36538041]; COPS5 (IntAct/BioGRID) [PMID 21145461]; CUL1 (IntAct/BioGRID) [PMID 21145461]; CUL2 (IntAct/BioGRID) [PMID 21145461]; CUL3 (IntAct/BioGRID) [PMID 21145461]; CUL4B (IntAct/BioGRID) [PMID 21145461]; CUL5 (IntAct/BioGRID) [PMID 21145461].
AGL interacts with DCUN1D1 (IntAct/BioGRID) [PMID 21145461]; DERA (BioGRID) [PMID 26344197]; DUSP12 (BioGRID) [PMID 35831314]; EMC1 (BioGRID) [PMID 27342126]; EMC2 (BioGRID) [PMID 27342126]; FASTK (IntAct/BioGRID) [PMID 32707033]; FBXO32 (BioGRID) [PMID 33462405]; FKBP1A (BioGRID) [PMID 26344197]; FKBP1B (BioGRID) [PMID 26344197]; FOXA2 (IntAct/BioGRID) [PMID 25609649]; GABARAPL1 (IntAct) [PMID 20562859]; GABARAPL2 (IntAct) [PMID 20562859]; GARS1 (BioGRID) [PMID 26344197]; GCK (BioGRID) [PMID 26344197]; GCLC (BioGRID) [PMID 26344197]; GLO1 (BioGRID) [PMID 22939629]; GRHPR (BioGRID) [PMID 26344197]; GYG2 (BioGRID) [PMID 33961781]; HDLBP (BioGRID) [PMID 36244648]; HEXIM1 (BioGRID) [PMID 29845934]; HSPA8 (BioGRID) [PMID 32687490]; IGF2BP2 (BioGRID) [PMID 35831314]; KHK (BioGRID) [PMID 26344197]; LARP7 (BioGRID) [PMID 29845934]; LGR4 (BioGRID) [PMID 24639526].
AGL interacts with LNPK (BioGRID) [PMID 35120648]; MAN2B1 (BioGRID) [PMID 26344197]; MAP3K6 (IntAct/BioGRID) [PMID 32707033]; MAPT (IntAct) [PMID 35063084]; MARK3 (IntAct/BioGRID) [PMID 32707033]; MCFD2 (BioGRID) [PMID 26344197]; MEPCE (BioGRID) [PMID 29845934]; MMGT1 (BioGRID) [PMID 27342126]; MOV10 (BioGRID) [PMID 22658674]; NAXD (BioGRID) [PMID 26344197]; NHLRC1 (BioGRID/HPRD) [PMID 17908927]; NTRK1 (BioGRID) [PMID 25921289]; NXF1 (BioGRID) [PMID 22658674]; PHKG2 (IntAct/BioGRID) [PMID 32707033]; PIH1D1 (BioGRID) [PMID 28515276]; PKM (BioGRID) [PMID 26344197]; PRKAA2 (IntAct/BioGRID) [PMID 20562859]; PRKAB1 (HPRD) [PMID 15886229]; PRKAB2 (IntAct/BioGRID) [PMID 20562859]; PRKAG1 (IntAct/BioGRID) [PMID 32707033]; PRKN (BioGRID) [PMID 35256949]; PRNP (IntAct/BioGRID) [PMID 29791485]; PSMB6 (BioGRID) [PMID 26344197]; PUS1 (BioGRID) [PMID 22863883]; PYGB (BioGRID) [PMID 33961781].
AGL interacts with RAF1 (BioGRID) [PMID 36244648]; RAN (BioGRID) [PMID 26344197]; RASSF5 (IntAct/BioGRID) [PMID 20562859]; RB1 (IntAct) [PMID 34591642]; RNF123 (BioGRID) [PMID 29676528]; RNF126 (BioGRID) [PMID 26508657]; RNPEP (BioGRID) [PMID 35831314]; SDHB (BioGRID) [PMID 26344197]; SERPINE2 (BioGRID) [PMID 22863883]; SH3GLB1 (IntAct) [PMID 20562859]; SMAD3 (IntAct) [PMID 15527767]; SP100 (BioGRID) [PMID 22863883]; SPATA20 (BioGRID) [PMID 26344197]; STBD1 (IntAct/BioGRID) [PMID 28514442, 33961781]; SULT1E1 (BioGRID) [PMID 26344197]; TAF1 (BIND) [PMID 12808131]; TKFC (BioGRID) [PMID 22939629]; TNS2 (BioGRID) [PMID 28675297]; TOM1L2 (BioGRID) [PMID 26344197]; TRIM28 (BioGRID) [PMID 29955894]; TRIM33 (BioGRID) [PMID 36261009]; TRIM67 (BioGRID) [PMID 36215168]; UBE2M (BioGRID) [PMID 28581483]; USP5 (BioGRID) [PMID 26344197]; UVRAG (IntAct) [PMID 20562859].
AGL interacts with VIRMA (BioGRID) [PMID 29507755]; VPS25 (BioGRID) [PMID 22863883]; XYLB (BioGRID) [PMID 35831314]; YTHDF2 (BioGRID) [PMID 26344197]; ZDHHC5 (IntAct) [PMID 31402609].